# deoxynucleoside triphosphate hydrolase activity

Organism: Xenopus laevis
Source: Gene Ontology annotations
Aspect: molecular function
Evidence codes: IEA electronic annotation; ISS sequence or structural similarity

Catalysis of the reaction: dNTP + H2O = 2'-deoxynucleoside + H+ + triphosphate.

Genes annotated directly (1):
- samhd1.L (SAM domain and HD domain 1 L homeolog): enables, ISS; IEA

Identifier: GO:0106375
Parent terms: is a triphosphoric monoester hydrolase activity
